microRNA set: GO0016799 hydrolase activity hydrolyzing n glycosyl compounds
Species: Mus musculus
Database: miEAA, miRWalk GO mature

microRNAs (3):
- mmu-miR-181a-5p
- mmu-miR-340-5p
- mmu-miR-15a-5p
